Organism: Homo sapiens
Source: Enrichr library PFOCR Pathways 2023
Set type: genes read from a pathway figure of a published paper
Resource: https://pfocr.wikipathways.org/

Genes (44):
- ABCC1 (ATP binding cassette subfamily C member 1 (ABCC1 blood group))
- ABCC4 (ATP binding cassette subfamily C member 4 (PEL blood group))
- ACADM (acyl-CoA dehydrogenase medium chain)
- ACE (angiotensin I converting enzyme)
- ACMSD (aminocarboxymuconate semialdehyde decarboxylase)
- ADHFE1 (alcohol dehydrogenase iron containing 1)
- AGXT (alanine--glyoxylate aminotransferase)
- ALOX12 (arachidonate 12-lipoxygenase, 12S type)
- ALX3 (ALX homeobox 3)
- ANK1 (ankyrin 1)
- ANKH (ANKH inorganic pyrophosphate transport regulator)
- ANPEP (alanyl aminopeptidase, membrane)
- APOE (apolipoprotein E)
- ARSA (arylsulfatase A)
- BHMT (betaine--homocysteine S-methyltransferase)
- CBS (cystathionine beta-synthase)
- CETP (cholesteryl ester transfer protein)
- COMT (catechol-O-methyltransferase)
- CRAT (carnitine O-acetyltransferase)
- DDC (dopa decarboxylase)
- FADS1 (fatty acid desaturase 1)
- FMO3 (flavin containing dimethylaniline monoxygenase 3)
- GCKR (glucokinase regulator)
- GGT1 (gamma-glutamyltransferase 1)
- GLS2 (glutaminase 2)
- GMPR (guanosine monophosphate reductase)
- IVD (isovaleryl-CoA dehydrogenase)
- LIPC (lipase C, hepatic type)
- MGAM (maltase-glucoamylase)
- NUBP2 (NUBP iron-sulfur cluster assembly factor 2, cytosolic)
- OPLAH (5-oxoprolinase, ATP-hydrolysing)
- PAH (phenylalanine hydroxylase)
- PAOX (polyamine oxidase)
- PHGDH (phosphoglycerate dehydrogenase)
- PM20D2 (peptidase M20 domain containing 2)
- PRODH (proline dehydrogenase 1)
- PSPH (phosphoserine phosphatase)
- SCAPER (S-phase cyclin A associated protein in the ER)
- SCD (stearoyl-CoA desaturase)
- SH2B3 (SH2B adaptor protein 3)
- SLC22A4 (solute carrier family 22 member 4)
- SLC6A20 (solute carrier family 6 member 20)
- SLC6A20A
- TYMP (thymidine phosphorylase)

Gene set: PMC4064254 F2
Study: PMC4064254
